Organism: Rattus norvegicus
Source: Gene Ontology annotations
Aspect: cellular component
Evidence codes: IBA biological aspect of ancestor; ISO sequence orthology

Genes annotated directly (1):
- Col3a1: part of, IBA; ISO

GO term: collagen type III trimer
A collagen homotrimer of alpha1(III) chains; type III collagen triple helices associate to form fibrils.
Identifier: GO:0005586
Parent terms: is a fibrillar collagen trimer
